Transcription factor: ZIC5 (Zic family zinc finger 5)
Species: Homo sapiens
Database: ChEA3 tissue library, hematopoietic
Content: genes co-expressed with the factor in samples of this tissue

Co-expressed genes (300):
AC009965.1, TSNAXIP1, RP4-791C19.1, ZNF723, UQCRFS1P2, RP11-325K19.2, VTI1BP1, ZNF510, MCIDAS, RP11-340E6.1, TSPYL6, AC092578.1, HTR1A, SPCS2P1, PA2G4P3, RP11-362B23.1, YRDCP3, RHBDF1P1, RP11-79C6.1, OR6X1, RP11-745H7.1, ACCSL, CH17-248H7.3, RP11-219H23.2, PRAMEF2,
HAVCR1, KRT18P64, ATP5MGP5, MRPS18AP1, SPATA31F1, IRF5P1, RP11-69L16.6, NWD2, CTB-47B8.4, TUBBP11, FTHL17, CTD-2200P10.3, RP11-321E2.13, TBX10, AL138479.3, RP11-111F16.2, IGLVI-68, PCDH11Y, KIAA0586, LALBA, PROP1, CTD-2195M15.1, OR9A3P, ABRA, RP11-811I15.1,
RP11-989E6.11, PALM3, VWC2L, IL36RN, SLC25A15P5, MS4A13, OR1M1, RP11-449D8.3, CNBD1, ZNF736P11Y, WDR62, ARL2BPP3, CD28, NIPA2P1, AC073621.2, LL22NC03-102D1.16, CTD-3051L14.13, RP11-211G3.2, ARHGAP36, RP11-77K12.1, MEIS2, CYCSP1, RP11-536C10.14, OR4G2P, PABPC1P8,
PHB1P11, KIF23, YPEL5P1, RP11-350E12.5, RP11-359H3.4, RP11-669B18.1, CCNYL3, RP11-498E11.2, TRNAU1AP, RP3-437C15.2, FTH1P27, USP9YP30, RP3-449O17.1, APOL5, COX6CP5, FTHL18P, RP11-536C10.2, RP11-28O3.1, RP11-160N1.11, RP11-481N16.1, MTND4P11, AF013593.1, OR10G2, CHCHD2P5, RP11-386G11.11,
SLC6A13, TRBV21OR9-2, RP11-336A10.7, CTB-186H2.2, UGT1A5, OR6C70, CTC-457E21.10, AC010731.4, BAGE2, GPR78, HDGFL1, PLEKHS1, TMEM97P1, RP11-361A23.3, RP11-1166P10.1, CTD-2535P7.1, TOMM22P1, NXPE2, CTD-2266L18.1, OR4C1P, CCNO, MTCO2P25, OR56A5, CDKL2, SH3PXD2A,
RPL23AP40, ABCG8, TSPY10, KRT8P38, RP1-66C13.4, MIPEPP3, PDZD7, OR56B3P, RP11-368J21.3, SDHAF1, BRD7P6, RNASEH1P2, AC018641.7, CRTC1, ZIC2, KAAG1, RP3-419C19.2, SIGLEC18P, KRT8P4, OR8G5, OFD1P10Y, C9orf57, RP11-328J14.2, LGALS13, IGHVII-43-1D,
TMEM150A, CFAP53P1, HSPD1P3, RPL21P135, NMNAT1P4, KARS1P2, OTOA, RPS8P6, CSAG4, RP11-731C17.1, TRPM5, SNCB, CTD-2014N11.3, ZNF2, LONRF2P2, TUBBP8, RP11-790J24.2, PTCHD3, PTPRR, COX4I2, EML2, HLA-P, RP11-489C13.1, RP11-155G14.1, CNTN2,
COX5BP2, KLF14, TMED2, KPNA7, RP11-864N7.1, RPL12P48, PGAM1P4, DGAT2L7P, SLC27A5, LA16C-60H5.7, OR4A40P, DPF3, ALG14, ABCD3, ERVMER34-1, IL20RA, RP11-31H15.2, AFAP1L1, GUSBP1, CYB5AP5, LRATD2, PIGX, AC024937.6, SBK1, OACYLP,
KRT74, IMPDH1P6, AL121657.4, AGGF1P4, DNAJB3P, PKNOX2, NIP7P2, IL36A, RPSAP50, HAPLN2, CT83, RP1-8B22.2, GS1-259H13.7, ZC2HC1B, ITIH6, ROR2, TTC4P1, TRBV6-9, LIN28B, TERF1P1, RP11-30M20.1, TMEM132A, RP11-167P22.5, RP11-846F4.11, RP11-638I8.1,
HNF1B, APCS, NKX1-1, ZNF840P, LL22NC03-23C6.12, ARHGEF25, RPS5P7, THUMPD1P1, ELSPBP1, SCEL, FGF20, RP1-215K18.4, KRT18P45, RP1-154J13.3, RP11-618M23.1, RP11-21I4.2, GCNT1P4, IQCF1, RP11-536P16.8, TEKTL1, GAS2L1P1, MEMO1P4, ATOH1, RP11-536P16.4, OR4X1,
IGLVVI-25-1, RP11-54P19.1, OR51F5P, OR51A2, OR2V2, RAC1P1, UTF1, YR211F11.2, LDB3, SPMAP2, HTR4, SPRR4, OR52E2, OR2H4P, GPR6, AC002069.6, NMNAT1P5, ZNF436, OTOP1, OR10D1P, FAM187B, CTC-320C6.1, RP4-809F18.1, GAST, KRT8P11,
RFX4, KLHL38, UBE2MP1, CH17-118O6.4, RAB5CP2, RP11-263F14.3, CYLC1, RP11-146E13.5, RP11-496I2.5, RP11-62L10.1, OR52J2P, ASS1P7, RP11-402P6.3, RP11-402P6.4, RP11-1379J22.7, MROH2B, CCT8L2, OR5BK1P, UQCRC2P1, FEZF1, CCDC116, FOXN3P1, RPL5P21, PPIL3, NALF1
